# GO0008242 omega peptidase activity

Organism: Mus musculus
Source: miEAA, miRWalk GO mature

microRNAs (2):
mmu-miR-17-5p, mmu-miR-340-5p
